nuclear DNA replication
Sus scrofa, Gene Ontology annotations

The DNA-dependent DNA replication that occurs in the nucleus of eukaryotic organisms as part of the cell cycle.

Identifier: GO:0033260
Synonyms: DNA replication involved in S phase; DNA replication involved in S-phase; nuclear cell cycle DNA replication
Parent terms: is a cell cycle DNA replication
Child terms with annotated genes: pre-replicative complex assembly involved in nuclear cell cycle DNA replication (1); telomere maintenance via semi-conservative replication (3); DNA replication preinitiation complex assembly (2); nuclear cell cycle DNA replication initiation (3); DNA strand elongation involved in nuclear cell cycle DNA replication (1); mitotic DNA replication (10)
Aspect: biological process
Evidence codes: IBA biological aspect of ancestor; IEA electronic annotation

Genes annotated directly (2):
- ATAD5 (ATPase family AAA domain containing 5): involved in, IEA
- DONSON (DNA replication fork stabilization factor DONSON): involved in, IBA

Further genes annotated to more specific terms (13):
- BRCA2 (BRCA2 DNA repair associated)
- CDC45 (cell division cycle 45)
- CDT1 (chromatin licensing and DNA replication factor 1)
- DNA2 (DNA replication helicase/nuclease 2)
- GINS1 (GINS complex subunit 1)
- LIG1 (DNA ligase 1)
- MCM3 (minichromosome maintenance complex component 3)
- POLA1 (DNA polymerase alpha 1, catalytic subunit)
- RAD51 (RAD51 recombinase)
- RECQL5 (RecQ like helicase 5)
- RTEL1 (regulator of telomere elongation helicase 1)
- TK1 (thymidine kinase 1)
- UPF1 (UPF1 RNA helicase and ATPase)
